cleft soft palate
Rattus norvegicus, Rat Genome Database disease ontology annotations

A cleft palate that is characterized as a fissure type embryopathy that affects in varying degrees the soft palate.

Identifier: DOID:0110214
Synonyms: cleft velum; cleft velum palatinum
Parent terms: is a cleft palate
Evidence codes: ISO sequence orthology; ISS sequence or structural similarity

Genes annotated directly (9):
- Chd7 (chromodomain helicase DNA binding protein 7): ISO from ClinVar
- Crebbp (CREB binding lysine acetyltransferase): ISO from ClinVar PMID:18414213
- Fryl (FRY like transcription coactivator): ISO from ClinVar PMID:25741868
- Gja1 (gap junction protein, alpha 1): ISO from ClinVar PMID:28492532
- Hnrnpk (heterogeneous nuclear ribonucleoprotein K): ISO from ClinVar PMID:25741868
- Pgm1 (phosphoglucomutase 1): ISO from ClinVar PMID:19625727
- Plod2 (procollagen lysine, 2-oxoglutarate 5-dioxygenase 2): ISO from ClinVar PMID:22689593
- Tcof1 (treacle ribosome biogenesis factor 1): ISO from ClinVar PMID:28492532
- Tgfbr2 (transforming growth factor, beta receptor 2): ISS from MouseDO
